carnitine O-acyltransferase activity
Rattus norvegicus, Gene Ontology annotations

Catalysis of the transfer of an acyl group to an oxygen atom on the carnitine molecule.

Identifier: GO:0016406
Parent terms: is a acyltransferase activity, transferring groups other than amino-acyl groups
Child terms with annotated genes: carnitine O-acetyltransferase activity (1); carnitine O-palmitoyltransferase activity (4); carnitine O-octanoyltransferase activity (3)
Aspect: molecular function
Evidence codes: ISO sequence orthology

Genes annotated directly (1):
- Cpt2 (carnitine palmitoyltransferase 2): enables, ISO

Further genes annotated to more specific terms (5):
Cpt1a, Cpt1b, Cpt1c, Crat, Crot
